Organism: Xenopus tropicalis
Source: Xenbase phenotype annotations

Genes whose perturbation gives this phenotype (1):
- cyp21a2 (cytochrome P450 family 21 subfamily A member 2, gene 1): CRISPR PMID:36301177

Phenotype: delayed metamorphosis
Delayed metamorphosis.
Identifier: XPO:0141595
